TF
Homo sapiens, miEAA, miRTarBase mature

microRNAs (2):
- hsa-miR-19a-3p
- hsa-miR-335-5p
